SLC2A4RG
Homo sapiens, miEAA, miRTarBase mature

microRNAs (23):
- hsa-miR-744-5p
- hsa-miR-6787-5p
- hsa-miR-4723-5p
- hsa-miR-26b-5p
- hsa-miR-6823-5p
- hsa-miR-5698
- hsa-miR-124-3p
- hsa-miR-5685
- hsa-miR-6870-5p
- hsa-miR-6785-5p
- hsa-miR-7111-5p
- hsa-miR-6825-5p
- hsa-miR-6887-5p
- hsa-miR-3127-5p
- hsa-miR-1908-5p
- hsa-miR-6795-5p
- hsa-miR-6883-5p
- hsa-miR-4728-5p
- hsa-miR-4690-3p
- hsa-miR-149-3p
- hsa-miR-7108-3p
- hsa-miR-663a
- hsa-miR-1178-5p
